Organism: Homo sapiens
Source: KEA3, HIPPIE library
Content: binding partners from HIPPIE

Interacting proteins (125):
- AATF (apoptosis antagonizing transcription factor)
- AKT1 (AKT serine/threonine kinase 1)
- AKT2 (AKT serine/threonine kinase 2)
- APP (amyloid beta precursor protein)
- ARHGEF5 (Rho guanine nucleotide exchange factor 5)
- ATM (ATM serine/threonine kinase)
- ATR (ATR checkpoint kinase)
- ATRIP (ATR interacting protein)
- ATXN3 (ataxin 3)
- BCL2L1 (BCL2 like 1)
- BLM (BLM RecQ like helicase)
- BRCA1 (BRCA1 DNA repair associated)
- BTG3 (BTG anti-proliferation factor 3)
- BUB1B (BUB1 mitotic checkpoint serine/threonine kinase B)
- CBY1 (chibby 1, beta catenin antagonist)
- CDC20 (cell division cycle 20)
- CDC25A (cell division cycle 25A)
- CDC25B (cell division cycle 25B)
- CDC25C (cell division cycle 25C)
- CDC5L (cell division cycle 5 like)
- CDK1 (cyclin dependent kinase 1)
- CDKN1A (cyclin dependent kinase inhibitor 1A)
- CEP164 (centrosomal protein 164)
- CHRNA9 (cholinergic receptor nicotinic alpha 9 subunit)
- CHUK (component of inhibitor of nuclear factor kappa B kinase complex)
- CLSPN (claspin)
- COPS5 (COP9 signalosome subunit 5)
- CSNK2A1 (casein kinase 2 alpha 1)
- CTSE (cathepsin E)
- CUL1 (cullin 1)
- CUL4A (cullin 4A)
- DBF4 (DBF4-CDC7 kinase regulatory subunit)
- DDB1 (damage specific DNA binding protein 1)
- DENND1A (DENN domain containing 1A)
- DNAAF11 (dynein axonemal assembly factor 11)
- DNMT1 (DNA methyltransferase 1)
- DTL (denticleless E3 ubiquitin protein ligase adapter)
- EEF2K (eukaryotic elongation factor 2 kinase)
- EIF4E2 (eukaryotic translation initiation factor 4E family member 2)
- ERCC6L (ERCC excision repair 6 like DNA helicase)
- ERRFI1 (ERBB receptor feedback inhibitor 1)
- FANCD2 (FA complementation group D2)
- FANCE (FA complementation group E)
- FBXO6 (F-box protein 6)
- FEM1B (fem-1 homolog B)
- FUS (FUS DNA/RNA binding protein)
- GIGYF1 (GRB10 interacting GYF protein 1)
- HECW2 (HECT, C2 and WW domain containing E3 ubiquitin protein ligase 2)
- HLA-DRB5 (major histocompatibility complex, class II, DR beta 5)
- HNRNPD (heterogeneous nuclear ribonucleoprotein D)
- HSP90AA1 (heat shock protein 90 alpha family class A member 1)
- HSP90AB1 (heat shock protein 90 alpha family class B member 1)
- IL13RA2 (interleukin 13 receptor subunit alpha 2)
- ILKAP (ILK associated serine/threonine phosphatase)
- JUN (Jun proto-oncogene, AP-1 transcription factor subunit)
- KAT5 (lysine acetyltransferase 5)
- KCTD3 (potassium channel tetramerization domain containing 3)
- KIF13B (kinesin family member 13B)
- KSR1 (kinase suppressor of ras 1)
- LATS2 (large tumor suppressor kinase 2)
- LDLRAP1 (low density lipoprotein receptor adaptor protein 1)
- LRFN1 (leucine rich repeat and fibronectin type III domain containing 1)
- MAPK1 (mitogen-activated protein kinase 1)
- MCM2 (minichromosome maintenance complex component 2)
- MCPH1 (microcephalin 1)
- MDM4 (MDM4 regulator of p53)
- MED15 (mediator complex subunit 15)
- MEN1 (menin 1)
- MEPE (matrix extracellular phosphoglycoprotein)
- MSH2 (mutS homolog 2)
- MSH6 (mutS homolog 6)
- NAT9 (N-acetyltransferase 9)
- NEK2 (NIMA related kinase 2)
- NEK9 (NIMA related kinase 9)
- NELL1 (neural EGFL like 1)
- NFATC1 (nuclear factor of activated T cells 1)
- NFATC2 (nuclear factor of activated T cells 2)
- PCNA (proliferating cell nuclear antigen)
- PIGM (phosphatidylinositol glycan anchor biosynthesis class M)
- PKM (pyruvate kinase M1/2)
- POLA1 (DNA polymerase alpha 1, catalytic subunit)
- PPM1A (protein phosphatase, Mg2+/Mn2+ dependent 1A)
- PPM1D (protein phosphatase, Mg2+/Mn2+ dependent 1D)
- PPP1R15A (protein phosphatase 1 regulatory subunit 15A)
- PRKDC (protein kinase, DNA-activated, catalytic subunit)
- PTBP1 (polypyrimidine tract binding protein 1)
- PTBP3 (polypyrimidine tract binding protein 3)
- RACGAP1 (Rac GTPase activating protein 1)
- RAD23A (RAD23 nucleotide excision repair protein A)
- RAD51 (RAD51 recombinase)
- RB1 (RB transcriptional corepressor 1)
- RELA (RELA proto-oncogene, NF-kB subunit)
- RPA2 (replication protein A2)
- SETMAR (SET and mariner transposase domain methyltransferase)
- SFN (stratifin)
- SH3PXD2A (SH3 and PX domains 2A)
- SINHCAF (SIN3-HDAC complex associated factor)
- SLX4 (SLX4 structure-specific endonuclease subunit)
- SMAD4 (SMAD family member 4)
- SNW1 (SNW domain containing 1)
- SNX11 (sorting nexin 11)
- SQSTM1 (sequestosome 1)
- SRGAP2 (SLIT-ROBO Rho GTPase activating protein 2)
- SRSF2 (serine and arginine rich splicing factor 2)
- TARS1 (threonyl-tRNA synthetase 1)
- TCEAL1 (transcription elongation factor A like 1)
- TLK1 (tousled like kinase 1)
- TNRC6B (trinucleotide repeat containing adaptor 6B)
- TOPBP1 (DNA topoisomerase II binding protein 1)
- TP53 (tumor protein p53)
- TP53BP1 (tumor protein p53 binding protein 1)
- UBA1 (ubiquitin like modifier activating enzyme 1)
- UBA2 (ubiquitin like modifier activating enzyme 2)
- UBE2T (ubiquitin conjugating enzyme E2 T)
- UNC5CL (unc-5 family C-terminal like)
- USP7 (ubiquitin specific peptidase 7)
- VAV1 (vav guanine nucleotide exchange factor 1)
- XIAP (X-linked inhibitor of apoptosis)
- XPO1 (exportin 1)
- XRCC5 (X-ray repair cross complementing 5)
- XRCC6 (X-ray repair cross complementing 6)
- YWHAB (tyrosine 3-monooxygenase/tryptophan 5-monooxygenase activation protein beta)
- YWHAG (tyrosine 3-monooxygenase/tryptophan 5-monooxygenase activation protein gamma)
- YWHAZ (tyrosine 3-monooxygenase/tryptophan 5-monooxygenase activation protein zeta)
- ZEB1 (zinc finger E-box binding homeobox 1)

Kinase: CHEK1 (checkpoint kinase 1)
